GO term: C-X-C chemokine receptor activity
Species: Danio rerio
Database: Gene Ontology annotations
Description: Combining with a C-X-C chemokine and transmitting the signal from one side of the membrane to the other to initiate a change in cell activity. A C-X-C chemokine has a single amino acid between the first two cysteines of the characteristic four cysteine motif.
Identifier: GO:0016494
Parent terms: is a chemokine receptor activity
Aspect: molecular function
Evidence codes: IEA electronic annotation

Genes annotated directly (3):
- cxcr1 (C-X-C motif chemokine receptor 1): enables, IEA
- cxcr2 (C-X-C motif chemokine receptor 2): enables, IEA
- cxcr3.1 (C-X-C motif chemokine receptor 3, tandem duplicate 1): enables, IEA
